EW-7
Homo sapiens, Harmonizome dataset COSMIC Cell Line Gene CNV Profiles

Set type: cell line
Association: gene-cell line associations by copy number variation of gene across cell lines
Measurement: copy number variation by microarray

High copy number (81):
LOC401127, KLB, PGCKA1, MIR4801, KLHL5, PTTG2, RELL1, PGM2, TMEM156, RFC1, LIAS, UBE2K, WDR19, SMIM14, PDS5A, UGDH, UGDH-AS1, EVC2, EVC, FAM184B, DCAF16, LDB2, SEPSECS, MED28, STK32B,
LCORL, LGI2, ZCCHC4, NCAPG, PI4K2B, CLRN2, LINC01587, ANAPC4, LAP3, QDPR, TAPT1-AS1, TAPT1, CD38, FGFBP1, ARAP2, BST1, TBC1D1, MIR548AX, PROM1, FGFBP2, KCNIP4, TBC1D19, MIR573, CCKAR, CCDC149,
RBPJ, CPEB2, STIM2, DHX15, PACRGL, SOD3, ZBED11, ZNF518B, ADGRA3, LOC100505912, FBXL5, GBA3, C1QTNF7, MIR5091, CC2D2A, BOD1L1, CLNK, NKX3-2, RPL9, MIR4275, SLIT2-IT1, SLIT2, MIR218-1, PPARGC1A, MIR548AJ2,
MIR572, RAB28, HS3ST1, PCDH7, SNORD74, SNORA63

Low copy number (1):
- BTNL3 (butyrophilin like 3)
